Organism: Homo sapiens
Source: Harmonizome dataset InterPro Predicted Protein Domain Annotations
Set type: protein domain
Association: protein-protein domain associations by sequence similarity to domain signatures
Measurement: association by computational motif search

Genes (9):
RHBDF1, RHBDL1, RHBDD2, RHBDF2, PARL, RHBDL3, RHBDL2, RHBDD3, RHBDD1

Set: Peptidase S54, rhomboid domain
Link: https://www.ebi.ac.uk/interpro/entry/IPR022764
